# DLX6 (distal-less homeobox 6)

Organism: Homo sapiens
Source: ChEA3 tissue library, ovary
Content: genes co-expressed with the factor in samples of this tissue

Co-expressed genes (300):
C2orf81, KRT18P59, SMCO3, RPL13AP3, OR5BD1P, CHRDL2, VPS37B, GTPBP3, ELFN1, CLC, LZTS1, OR4A3P, DES, RP11-98L5.5, CNR1, HTATSF1P2, TMPRSS5, C2orf69P3, C6orf136, MTCO1P9, AC145141.1, RP11-175B9.2, LINC01347, XXBAC-BPG111L9.8, PCDHB14,
OLFML2A, CXCR5, MYH11, USP24, NPTX1, SH3TC2, PLEKHA2, PPP1R18, AC069368.3, EGLN1P1, AP000436.4, BUB1P1, REM1, AC004985.12, OR7E22P, SPATA6, RP11-552E4.2, RP11-212J19.1, TLR6, CCDC157, CCNL1, ACTN4, SH3BP2, HMCN2, PHC2,
RP11-291L22.9, SIGLEC26P, AC008984.5, OR10P1, RP11-632K21.6, MICOS10P2, RP11-226P1.1, MCEMP1, MTND6P11, OR8J2, RP1-229K20.8, MTND5P21, RP11-191A15.2, AC079325.5, MKRN6P, MTCO3P5, FLT1P1, UQCRC2P1, CSF3R, ITGAM, AC097523.3, TNFRSF10C, AC092568.1, ACTL7A, CBLN2,
RP11-925D8.1, AGPAT3, RP5-1053E7.3, CEACAM16, RP11-299A16.1, SLC11A1, OR52P2P, AC008984.7, MTCO2P5, ITGAX, RP11-22N12.2, BMERB1, RP11-278L15.7, LILRB3, FAM238A, CXCR1, NLRC4, CTD-3088G3.8, SAR1B, AC127383.1, P2RX1, CEACAM4, ADGRG3, DYSF, LDB2,
SNX18P14, TLR1, RP11-439L8.2, ACTBP8, TMEM71, EFCAB3, RP11-1081L13.5, HAUS1P2, ATG16L2, LILRA3, AL356289.1, GARIN5A, RP6-186E3.1, AC011380.8, MAP2K1P1, ADGRE3, CTF2P, FAM86DP, FEM1AP3, FBXO11, AC004069.1, RP5-837M10.1, RP4-576H24.4, RP13-638C3.6, PMCHL2,
AC013264.1, RP11-173E2.1, DEFB129, AC010522.1, DAAM2, IRAG1, SLA, RPL23AP71, RLBP1, GRIFIN, RP11-1280N14.3, RUNDC1, DOK3, DDX10P1, CNN1, ARPC4-TTLL3, AC079325.6, MTND4P22, RAD9B, RNASE8, GDE1, STXBP2, AC090286.2, RP11-181C21.4, FIP1L1,
NCF4, BTNL3, MARK2P12, CTD-2014N11.3, OR51I2, ABTB1, RP11-327P2.7, MELTF, RP11-371E8.4, AC007272.3, LLNLF-173C4.1, RP11-214J9.1, TRAV25, RNF149, MTND1P18, C11orf96, PGS1, MKNK1, CTD-3187F8.6, CD300LF, RASSF2, MYO1F, NANOGNBP1, ATXN3L, RRM2P3,
ARGFXP1, COX5AP2, TAS2R62P, PCNPP5, CD300LB, APOBR, RP11-497H16.7, RPS3AP32, NCF2, TREML4, JAML, B3GNT8, RP11-206L10.2, SAMD9L, ZNF534, IL1R2, SEC14L1, RPL35AP26, OR9A2, TEAD3, RPS16P5, NBEAL2, RP11-69I13.1, ALG1L5P, ARRB2,
PIK3R5, MIDN, KCNE1, MAPK3, PRAM1, ARL6IP1P1, NTM, RELT, AL672296.1, FGR, ZNF586, MGAM, SDR42E1P5, MAP2K7, CYTH4, NCF1B, CSF2RB, FGF6, DYNLT4, ACE, MIA-RAB4B, RP3-354N19.3, KRT19P4, CLUHP6, HK3,
MXD1, HCK, CD53, ELANE, SNX18P23, C5orf58, RP3-369A17.6, CTB-50L17.14, FUT9, AC010886.2, MDFIC, IL18R1, CFP, RP11-266I3.9, GABARAPL3, POM121B, TNFRSF1B, ARL4AP2, DENND3, GABRD, RIPOR2, GRIK4, AC012314.19, ARF4P2, H3-4,
PPP1R2B, TSPAN16, RP1-19N1.1, SPATC1, PLCB2, KDM5D, RP11-195C7.3, ASPRV1, NPM1P25, CTC-250P20.2, SDC3, PIK3CD, CD93, ALG1L13P, TERB2, CHST15, FTH1P2, HSPB1, GMIP, HLA-W, PTPRE, RP11-4M23.4, RP11-597G23.1, PPP1R1C, AK1,
CACNB4, RP11-631M6.3, RP11-100G15.12, VAV1, RP11-494M8.1, LRRK2, AC018755.18, IGHEP2, FCGR3B, LLFOS-48D6.2, RP11-203M5.6, CD52, MUC2, SLC25A51P3, SLC43A2, GJB3, PADI2, CD163, ARHGAP42P5, ELF4, AC138744.2, FCGR3A, DPP4, SNX18, DUX4L50
